head bend angle increased WBPhenotype:0002286
Caenorhabditis elegans, WormEnrichr library Phenotypes WormBase 2018

Set type: genes associated with a phenotype

Genes (88):
- acr-3 (Acetylcholine receptor subunit beta-type acr-3)
- C15C8.6 (Serpentine Receptor, class Z)
- ser-5 (G-protein coupled receptors family 1 profile domain-containing protein)
- acr-21 (AcetylCholine Receptor)
- W07E11.1 (glutamate synthase (NADH))
- ets-10 (ETS class transcription factor)
- ins-31 (INSulin related)
- acr-9 (AcetylCholine Receptor)
- snf-9 (Sodium-dependent nutrient amino acid transporter 1)
- octr-1 (G-protein coupled receptors family 1 profile domain-containing protein)
- flp-7 (TPMQRSSMVRF-amide 2)
- unc-115 (Actin-binding lim zn-finger protein limatin involved in axon guidance)
- gpa-1 (Guanine nucleotide-binding protein alpha-1 subunit)
- ser-4 (G-protein coupled receptors family 1 profile domain-containing protein)
- unc-29 (Acetylcholine receptor subunit beta-type unc-29)
- egl-12
- flp-16 (GQTFVRF-amide)
- gpa-13 (Guanine nucleotide-binding protein alpha-13 subunit)
- 21ur-13027 (ncRNA)
- lov-1 (Location of vulva defective 1)
- snf-1 (Sodium: Neurotransmitter symporter Family)
- sng-1 (Synaptogyrin homolog 1)
- egl-13 (HMG box domain-containing protein;Transcription factor egl-13)
- acr-14 (AcetylCholine Receptor)
- ins-16 (INSulin related)
- T19C4.19 (ncRNA)
- jnk-1 (Stress-activated protein kinase jnk-1)
- T19A6.1 (PQ-loop repeat-containing protein 1)
- gpa-9 (Guanine nucleotide-binding protein alpha-9 subunit)
- trpl-2 (Ion_trans domain-containing protein)
- acr-6 (AcetylCholine Receptor)
- egl-32
- npr-11 (Putative neuropeptide Y receptor 11)
- daf-5 (Ski protein homolog)
- npr-5 (G-protein coupled receptors family 1 profile domain-containing protein)
- trp-2 (Transient receptor ion channel domain-containing protein)
- del-7 (Acid-sensing ion channel 1-like)
- egl-31
- ocr-3 (Ion transport domain-containing protein)
- npr-2 (G-protein coupled receptors family 1 profile domain-containing protein)
- srp-8 (Serpin domain-containing protein)
- hcf-1 (Host cell factor homolog hcf-1)
- acr-7 (Acetylcholine receptor subunit alpha-type acr-7)
- osm-9 (Ion transport domain-containing protein)
- gpa-4 (Guanine nucleotide-binding protein alpha-4 subunit)
- gpa-3 (Guanine nucleotide-binding protein alpha-3 subunit)
- flp-11 (SPLDEEDFAPESPLQ-amide)
- unc-4 (Homeobox protein unc-4)
- egl-24
- trp-4 (Ion transport domain-containing protein)
- flp-21 (GLGPRPLRF-amide)
- F54E4.4 (ShKT domain-containing protein)
- acr-2 (Acetylcholine receptor subunit beta-type acr-2)
- trpa-2 (Ion_trans domain-containing protein)
- flp-25 (FMRF-Like Peptide)
- T19C4.12 (ncRNA)
- ser-7 (G-protein coupled receptors family 1 profile domain-containing protein)
- tbh-1 (Tyramine beta-hydroxylase)
- snf-10 (Transporter)
- snf-8 (pseudo)
- gpb-2 (Guanine nucleotide-binding protein subunit beta-2)
- odr-3 (Guanine nucleotide-binding protein alpha-17 subunit)
- egl-5 (Homeobox protein egl-5)
- dop-2 (Dopamine receptor 2)
- snf-4 (pseudo)
- gpa-8 (Guanine nucleotide-binding protein alpha-8 subunit)
- T19C4.t1 (tRNA-Leu)
- nlp-15 (Neuropeptide-Like Protein)
- gpa-5 (Guanine nucleotide-binding protein alpha-5 subunit)
- flp-3 (TPLGTMRF-amide)
- C15C8.8 (uncharacterized protein)
- npr-13 (G-protein coupled receptors family 1 profile domain-containing protein;G_PROTEIN_RECEP_F1_2 domain-containing protein)
- gpa-6 (Guanine nucleotide-binding protein alpha-6 subunit)
- K11G12.9 (ncRNA)
- snf-2 (Transporter)
- flp-1 (SQPNFLRF-amide)
- gpa-11 (Guanine nucleotide-binding protein alpha-11 subunit)
- nhr-95 (Nuclear Hormone Receptor family)
- acr-11 (AcetylCholine Receptor)
- acd-2 (DEgenerin Like)
- tyra-3 (G-protein coupled receptors family 1 profile domain-containing protein)
- zyg-9 (Zygote defective protein 9)
- nlp-18 (Neuropeptide-Like Protein)
- gpa-12 (Guanine nucleotide-binding protein alpha-12 subunit)
- egl-33
- cat-4 (GTP cyclohydrolase 1)
- T19C4.17 (ncRNA)
- gpa-14 (Guanine nucleotide-binding protein alpha-14 subunit)
